# int6L

Organism: Caenorhabditis elegans
Source: WormBase anatomy annotations

Intestinal cell

Genes expressed here (12):
- cln-3.1 (Battenin): WBPaper00027030
- cpr-1 (Gut-specific cysteine proteinase): WBPaper00003232
- elt-2 (Transcription factor elt-2): WBPaper00003129
- F53H8.3 (Major facilitator superfamily (MFS) profile domain-containing protein): WBPaper00005281
- ges-1 (Gut esterase 1): WBPaper00040986
- hcp-3 (Histone H3-like centromeric protein hcp-3): uncertain, WBPaper00005281
- nhr-79 (Nuclear hormone receptor family member nhr-79;Nuclear receptor domain-containing protein): WBPaper00005281
- odd-1 (Protein odd-skipped-related 1)
- pal-1 (Homeobox protein pal-1): WBPaper00040986
- R144.3 (C2H2-type domain-containing protein): WBPaper00040986
- rpl-5 (Large ribosomal subunit protein uL18): WBPaper00005281
- srh-2 (G protein-coupled receptor;Serpentine Receptor, class H): WBPaper00002197

Identifier: WBbt:0004350
Parent terms: is a intestinal cell
